Organism: Bos taurus
Source: Gene Ontology annotations
Aspect: biological process
Evidence codes: IEA electronic annotation; ISS sequence or structural similarity

Genes annotated directly (2):
- PDGFRB (platelet derived growth factor receptor beta): involved in, IEA
- TCF21 (transcription factor 21): involved in, ISS; IEA

GO term: metanephric glomerular capillary formation
The process that gives rise to a metanephric glomerular capillary. This process pertains to the initial formation of a structure from unspecified parts.
Identifier: GO:0072277
Parent terms: is a glomerular capillary formation; part of metanephric glomerulus vasculature morphogenesis
